# Elevated circulating L-alloisoleucine concentration

Organism: Homo sapiens
Source: Human Phenotype Ontology gene annotations

Abnormally increased concentration of L-alloisoleucine in the blood circulation.

Genes with this phenotype in their diseases (1):
- BCKDHA (branched chain keto acid dehydrogenase E1 subunit alpha): maple syrup urine disease type 1A (OMIM:248600)

Identifier: HP:0033155
Parent terms: is a Abnormal circulating proteinogenic amino acid derivative concentration
